# short QT syndrome

Organism: Homo sapiens
Source: DISEASES (Jensen lab), knowledge channel; confidence from 1 to 5

A heart conduction disease that is characterized by heart arrhythmia defined as a short QT interval on an EKG (less than 300 ms) that does not significantly change with heart rate, tall and peaked T waves, and a structurally normal heart.

Genes annotated directly: confidence 5, MedlinePlus (4):
CACNA1C, KCNH2, KCNJ2, KCNQ1

Identifier: DOID:0050793
Parent terms: is a heart conduction disease; is a syndrome; is a Cardiac Arrhythmias
